NIN (Homo sapiens): relations recorded in curated interaction databases

NIN interacts with AASS (BioGRID) [PMID 28718761]; ABI1 (IntAct/HPRD) [PMID 15048123]; ACOT9 (BioGRID) [PMID 28718761]; ACTR10 (BioGRID) [PMID 28718761]; ACTR1A (IntAct/BioGRID) [PMID 26638075, 28718761]; ACTR2 (IntAct/BioGRID) [PMID 26638075]; AFDN (BioGRID) [PMID 34079125]; AGRN (BioGRID) [PMID 28718761]; AHCY (IntAct/BioGRID) [PMID 26638075]; ALMS1 (BioGRID) [PMID 28718761]; AMOT (IntAct/BioGRID) [PMID 19615732, 34079125]; ANKHD1 (BioGRID) [PMID 28718761]; ANKRD26 (BioGRID) [PMID 28718761]; ANLN (IntAct/BioGRID) [PMID 26638075, 33961781]; ANXA2 (BioGRID) [PMID 28718761]; AP3D1 (IntAct/BioGRID) [PMID 26638075]; APC (BioGRID) [PMID 28718761]; APLNR (BioGRID) [PMID 33961781]; APRT (BioGRID) [PMID 28718761]; ARCN1 (BioGRID) [PMID 28718761]; ARFGEF3 (IntAct/BioGRID) [PMID 26638075]; ARHGAP21 (BioGRID) [PMID 28718761]; ARHGEF2 (BioGRID) [PMID 28718761]; ARPC3 (IntAct/BioGRID) [PMID 26638075]; ARSL (BioGRID) [PMID 33961781].
NIN interacts with ATP1A1 (BioGRID) [PMID 28718761]; ATP6V1H (BioGRID) [PMID 28718761]; AUNIP (BioGRID) [PMID 20596670]; AURKA (BioGRID/HPRD) [PMID 12927815, 20596670, 32989298]; AXIN1 (IntAct) [PMID 19390532]; BACH2 (BioGRID) [PMID 28718761]; BAIAP2 (IntAct/BioGRID) [PMID 26638075]; BAX (IntAct/BioGRID) [PMID 26496610]; BICD1 (IntAct/BioGRID/HPRD) [PMID 17139249, 28718761]; BICD2 (BioGRID) [PMID 28718761]; BORCS6 (IntAct/BioGRID) [PMID 26186194, 28514442, 33961781, 34079125]; BRCA2 (BioGRID) [PMID 28718761]; C1orf198 (BioGRID) [PMID 28718761]; C2CD3 (BioGRID) [PMID 28718761]; CAMK2D (IntAct/BioGRID) [PMID 26638075]; CAMSAP1 (BioGRID) [PMID 28718761]; CAMSAP2 (BioGRID) [PMID 28718761]; CAMSAP3 (BioGRID) [PMID 28718761]; CAPZA1 (BioGRID) [PMID 28718761]; CAPZB (BioGRID) [PMID 28718761]; CARMIL2 (IntAct/BioGRID) [PMID 26638075]; CASQ2 (IntAct/BioGRID) [PMID 26186194, 28514442, 33961781]; CC2D1A (IntAct/BioGRID) [PMID 26638075, 28718761]; CCDC120 (IntAct) [PMID 28422092]; CCDC138 (IntAct/BioGRID) [PMID 26638075, 28718761].
NIN interacts with CCDC14 (BioGRID) [PMID 28718761]; CCDC22 (BioGRID) [PMID 28718761]; CCDC51 (BioGRID) [PMID 33961781]; CCDC57 (BioGRID) [PMID 28718761]; CCDC66 (BioGRID) [PMID 28718761]; CCDC68 (IntAct/BioGRID) [PMID 26186194, 28514442, 33961781]; CCDC77 (BioGRID) [PMID 28718761]; CCDC85C (BioGRID) [PMID 28718761]; CCHCR1 (BioGRID) [PMID 28718761]; CCNB1 (IntAct/BioGRID) [PMID 26638075]; CCNB2 (IntAct/BioGRID) [PMID 26638075, 28718761]; CCT5 (BioGRID) [PMID 35271311]; CCT6A (BioGRID) [PMID 35271311]; CDC14A (IntAct/BioGRID) [PMID 27880917]; CDK5RAP2 (IntAct) [PMID 35709258]; CENPE (IntAct/BioGRID) [PMID 26638075, 28718761]; CENPJ (BioGRID) [PMID 28718761]; CEP128 (IntAct/BioGRID) [PMID 26638075, 28718761]; CEP131 (IntAct/BioGRID) [PMID 26638075]; CEP135 (BioGRID) [PMID 28718761, 34079125]; CEP152 (IntAct/BioGRID) [PMID 28718761, 35709258]; CEP162 (BioGRID) [PMID 28718761]; CEP164 (IntAct/BioGRID) [PMID 26638075]; CEP170 (IntAct/BioGRID) [PMID 26186194, 26638075, 28422092, 28514442]; CEP170B (BioGRID) [PMID 28718761].
NIN interacts with CEP170P1 (BioGRID) [PMID 33961781]; CEP192 (IntAct/BioGRID) [PMID 26638075, 28718761]; CEP20 (BioGRID) [PMID 28718761]; CEP250 (BioGRID) [PMID 28718761, 33961781]; CEP290 (BioGRID) [PMID 28718761]; CEP295 (BioGRID) [PMID 28718761]; CEP350 (IntAct/BioGRID) [PMID 26638075, 28718761]; CEP43 (IntAct/BioGRID) [PMID 26638075]; CEP55 (BioGRID) [PMID 28718761]; CEP63 (IntAct/BioGRID) [PMID 24613305, 35709258]; CEP85L (BioGRID) [PMID 28718761]; CEP95 (BioGRID) [PMID 28718761]; CEP97 (BioGRID) [PMID 28718761]; CFAP184 (BioGRID) [PMID 33961781]; CGNL1 (BioGRID) [PMID 28718761]; CIAPIN1 (BioGRID) [PMID 28718761]; CILK1 (BioGRID) [PMID 28718761]; CIT (BioGRID) [PMID 31586073]; CKAP2 (IntAct/BioGRID) [PMID 26638075, 28718761]; CKAP5 (BioGRID) [PMID 28718761]; CLASP1 (IntAct/BioGRID) [PMID 26638075, 35271311]; CLASP2 (IntAct/BioGRID) [PMID 26638075, 35271311]; CLIP1 (BioGRID) [PMID 35271311]; CNTRL (IntAct/BioGRID) [PMID 26638075, 28718761]; COG5 (IntAct/BioGRID) [PMID 28514442, 33961781].
NIN interacts with CPLANE1 (BioGRID) [PMID 28718761]; CSNK1A1 (IntAct/BioGRID) [PMID 26638075, 28718761]; CSPP1 (IntAct/BioGRID) [PMID 26638075]; CTTN (BioGRID) [PMID 28718761]; CYLD (BioGRID) [PMID 28718761]; DBT (IntAct/BioGRID) [PMID 26638075]; DCTN1 (IntAct/BioGRID) [PMID 26638075, 28718761, 34079125]; DCTN2 (IntAct/BioGRID) [PMID 26638075, 28718761]; DCTN3 (BioGRID) [PMID 28718761]; DCTN4 (BioGRID) [PMID 28718761]; DHX35 (IntAct/BioGRID) [PMID 26638075]; DHX40 (BioGRID) [PMID 28718761]; DIAPH3 (IntAct/BioGRID) [PMID 26638075]; DNAJA3 (BioGRID) [PMID 28718761]; DNAJB5 (BioGRID) [PMID 33957083]; DNAJB6 (BioGRID) [PMID 28718761]; DOT1L (IntAct/BioGRID) [PMID 26496610]; DPYSL2 (BioGRID) [PMID 28718761]; DSG2 (BioGRID) [PMID 28718761]; DYNC1H1 (IntAct/BioGRID) [PMID 26638075, 28718761]; DYNC1I1 (BioGRID) [PMID 28718761]; DYNC1I2 (IntAct/BioGRID) [PMID 26638075, 28718761, 34079125]; DYNC1LI1 (IntAct/BioGRID) [PMID 26638075]; DYNC1LI2 (IntAct/BioGRID) [PMID 26638075, 28718761]; ECH1 (IntAct/BioGRID) [PMID 26638075].
NIN interacts with EGLN3 (BioGRID) [PMID 26972000]; EIF4E2 (BioGRID) [PMID 28718761]; EIF4ENIF1 (IntAct/BioGRID) [PMID 26638075]; EIF4G2 (BioGRID) [PMID 28718761]; EIF6 (BioGRID) [PMID 28718761]; ELAVL1 (BioGRID) [PMID 19322201]; ENTR1 (IntAct/BioGRID) [PMID 26638075]; ERC1 (IntAct/BioGRID) [PMID 26638075, 28718761]; ERLIN1 (BioGRID) [PMID 28718761]; ESYT2 (BioGRID) [PMID 28718761]; ETFA (BioGRID) [PMID 28718761]; EXOC4 (BioGRID) [PMID 28718761]; FAM184A (BioGRID) [PMID 28718761, 33957083]; FAM83B (IntAct/BioGRID) [PMID 26638075, 28718761]; FAM83G (BioGRID) [PMID 28718761]; FAM83H (BioGRID) [PMID 28718761]; FLOT1 (BioGRID) [PMID 28718761]; FLOT2 (BioGRID) [PMID 28718761]; GANAB (BioGRID) [PMID 28718761]; GCAT (BioGRID) [PMID 28718761]; GCLM (BioGRID) [PMID 28718761]; GFPT1 (BioGRID) [PMID 28718761]; GIGYF2 (BioGRID) [PMID 28718761]; GNAI3 (BioGRID) [PMID 28718761]; GPATCH1 (IntAct/BioGRID) [PMID 26638075].
NIN interacts with GRN (BioGRID) [PMID 28718761]; GSK3A (BioGRID) [PMID 28718761]; GSK3B (IntAct/BioGRID/HPRD) [PMID 11004522, 15147888, 17139249, 20596670]; GTPBP1 (BioGRID) [PMID 28718761]; GTSE1 (BioGRID) [PMID 30217970]; H1-1 (IntAct/BioGRID) [PMID 30021884]; HAUS1 (IntAct/BioGRID) [PMID 26638075, 28718761]; HAUS2 (BioGRID) [PMID 28718761]; HAUS3 (IntAct/BioGRID) [PMID 26638075, 28718761]; HAUS4 (IntAct/BioGRID) [PMID 26638075]; HAUS5 (IntAct/BioGRID) [PMID 26638075, 28718761]; HAUS6 (IntAct/BioGRID) [PMID 26638075, 28718761]; HAUS7 (IntAct/BioGRID) [PMID 26638075, 28718761]; HAUS8 (IntAct/BioGRID) [PMID 26638075, 28718761]; HECTD1 (IntAct/BioGRID) [PMID 26638075]; HERC2 (BioGRID) [PMID 25476789]; HMGN3 (IntAct/BioGRID) [PMID 26638075]; HMMR (IntAct/BioGRID) [PMID 26638075]; HOOK2 (IntAct) [PMID 34882091]; HUS1 (BioGRID) [PMID 28718761]; IFFO2 (BioGRID) [PMID 28718761]; IFT46 (BioGRID) [PMID 28718761]; IFT56 (BioGRID) [PMID 28718761]; IFT70A (BioGRID) [PMID 28718761]; IFT74 (BioGRID) [PMID 28718761].
NIN interacts with IFT81 (BioGRID) [PMID 28718761]; INA (BioGRID) [PMID 28718761]; INSYN1 (BioGRID) [PMID 33961781]; IQCB1 (IntAct/BioGRID) [PMID 26638075]; IQGAP1 (BioGRID) [PMID 28718761]; ISOC1 (IntAct/BioGRID) [PMID 26638075]; KDM1A (BioGRID) [PMID 34079125]; KIAA1217 (BioGRID) [PMID 28718761]; KIAA1671 (IntAct/BioGRID) [PMID 26638075, 28718761]; KIF14 (IntAct/BioGRID) [PMID 26638075, 28718761]; KIF23 (BioGRID) [PMID 31586073]; KIF7 (BioGRID) [PMID 28718761]; KIZ (BioGRID) [PMID 28718761]; KLC1 (BioGRID) [PMID 30217970]; KNSTRN (BioGRID) [PMID 28718761]; KRT18 (BioGRID) [PMID 34079125]; KRT19 (BioGRID) [PMID 28718761, 34079125]; KRT38 (BioGRID) [PMID 33961781]; KRT5 (BioGRID) [PMID 28718761]; KRT8 (BioGRID) [PMID 28718761, 34079125]; KXD1 (BioGRID) [PMID 33961781]; L3MBTL2 (BioGRID) [PMID 28718761]; LATS1 (BioGRID) [PMID 28718761, 34079125]; LATS2 (BioGRID) [PMID 24255178]; LCA5 (BioGRID) [PMID 28718761].
NIN interacts with LIMD1 (BioGRID) [PMID 28718761]; LIN28A (IntAct) [PMID 34816099]; LIPA (BioGRID) [PMID 28718761]; LMNB1 (BioGRID) [PMID 28718761]; LONP1 (BioGRID) [PMID 28718761]; LRRCC1 (BioGRID) [PMID 28718761]; LTBP4 (BioGRID) [PMID 28718761]; LUZP1 (IntAct/BioGRID) [PMID 26638075, 28718761]; MAP7D3 (IntAct/BioGRID) [PMID 26638075, 28718761]; MAPRE1 (BioGRID) [PMID 35271311]; MBD3L2 (BioGRID) [PMID 33961781]; MCM3 (BioGRID) [PMID 28718761]; MCU (BioGRID) [PMID 28718761]; MED4 (IntAct/BioGRID) [PMID 25281560, 28718761]; MEIOC (BioGRID) [PMID 28718761]; MEN1 (BioGRID) [PMID 28718761]; MGA (IntAct/BioGRID) [PMID 26638075, 28718761]; MIA3 (BioGRID) [PMID 28718761]; MIB1 (BioGRID) [PMID 28718761]; MRPL38 (BioGRID) [PMID 33961781]; MRPL41 (BioGRID) [PMID 28718761]; MSTO1 (BioGRID) [PMID 28718761]; MTPAP (BioGRID) [PMID 28718761]; MYH13 (IntAct/BioGRID) [PMID 26496610]; MYO1D (BioGRID) [PMID 28718761].
NIN interacts with MZT2B (BioGRID) [PMID 28718761]; NCKAP5L (IntAct/BioGRID) [PMID 26638075, 28718761]; NDC80 (BioGRID) [PMID 28718761, 33961781, 34079125]; NDE1 (BioGRID) [PMID 28718761]; NEDD1 (IntAct/BioGRID) [PMID 26638075, 28718761]; NME7 (IntAct/BioGRID) [PMID 26638075, 28718761]; NOMO2 (BioGRID) [PMID 28718761]; NUP205 (BioGRID) [PMID 28718761]; NUP62 (BioGRID) [PMID 33961781]; NUP93 (BioGRID) [PMID 28718761]; ODF2 (IntAct/BioGRID) [PMID 28422092, 28718761]; OFD1 (IntAct/BioGRID) [PMID 26638075, 28718761]; PALLD (IntAct/BioGRID) [PMID 26638075]; PCID2 (BioGRID) [PMID 28718761]; PCM1 (IntAct/BioGRID) [PMID 26638075, 28718761, 30217970, 34079125]; PCNT (BioGRID) [PMID 28718761]; PDZRN3 (BioGRID) [PMID 28718761]; PFKM (BioGRID) [PMID 28718761]; PIAS1 (HPRD) [PMID 16154161]; PIBF1 (IntAct/BioGRID) [PMID 26638075, 28718761]; PIP (BioGRID) [PMID 33961781]; PKP4 (BioGRID) [PMID 28718761]; PLEKHG1 (BioGRID) [PMID 28718761]; PLK1 (IntAct/BioGRID) [PMID 26638075]; PLOD1 (BioGRID) [PMID 28718761].
NIN interacts with PMPCB (IntAct/BioGRID) [PMID 26638075]; POC5 (IntAct/BioGRID) [PMID 26638075]; PPM1F (BioGRID) [PMID 28718761]; PPP1R13B (BioGRID) [PMID 28718761, 33961781]; PPP2R3A (BioGRID) [PMID 28718761]; PRDX4 (BioGRID) [PMID 28718761]; PRIM1 (BioGRID) [PMID 28718761]; PRKACA (BioGRID/HPRD) [PMID 12927815]; PRKACB (BioGRID) [PMID 28718761]; PROSER3 (BioGRID) [PMID 28718761]; PRPF6 (BioGRID) [PMID 34133714]; PSMC2 (BioGRID) [PMID 28718761]; PTP4A3 (BioGRID) [PMID 33961781]; PUS1 (BioGRID) [PMID 28718761]; PXN (BioGRID) [PMID 28718761]; RAB2A (IntAct/BioGRID) [PMID 26638075]; RAB3B (BioGRID) [PMID 28718761]; RASSF8 (IntAct/BioGRID) [PMID 26638075]; RBM10 (BioGRID) [PMID 30217970]; RBM14 (BioGRID) [PMID 28718761]; RET (BioGRID) [PMID 26638075, 28718761, 30217970, 34079125]; RFC5 (BioGRID) [PMID 28718761]; RINT1 (BioGRID) [PMID 28718761]; RNF135 (BioGRID) [PMID 28718761]; RNF185 (BioGRID) [PMID 33961781].
NIN interacts with RPGRIP1L (BioGRID) [PMID 28718761]; RPL35 (BioGRID) [PMID 28718761]; RPL7 (BioGRID) [PMID 28718761]; RTRAF (BIND/IntAct/BioGRID/HPRD) [PMID 15147888]; SAMD4B (IntAct/BioGRID) [PMID 26638075]; SASS6 (BioGRID) [PMID 28718761, 34079125]; SCLT1 (BioGRID) [PMID 28718761]; SENP1 (BioGRID) [PMID 28718761]; SEPTIN10 (BioGRID) [PMID 34079125]; SERINC2 (BioGRID) [PMID 33961781]; SGCA (BioGRID) [PMID 33961781]; SIPA1L1 (BioGRID) [PMID 28718761]; SIPA1L2 (BioGRID) [PMID 28718761]; SIPA1L3 (BioGRID) [PMID 28718761]; SKA3 (BioGRID) [PMID 33961781]; SLC25A15 (BioGRID) [PMID 28718761]; SLC25A4 (BioGRID) [PMID 28718761]; SMG7 (BioGRID) [PMID 28718761]; SNRPC (BioGRID) [PMID 33961781]; SNU13 (IntAct/BioGRID) [PMID 26638075]; SNW1 (BioGRID) [PMID 34133714]; SOX2 (BioGRID) [PMID 34732716]; SPAG5 (BioGRID) [PMID 28718761]; SPATA2 (BioGRID) [PMID 28718761]; SPC24 (IntAct/BioGRID) [PMID 26638075].
NIN interacts with SSX2IP (IntAct/BioGRID) [PMID 26638075, 28718761]; STIL (BioGRID) [PMID 28718761, 34079125]; STXBP3 (BioGRID) [PMID 28718761]; SUMO1 (HPRD) [PMID 16154161]; SVIL (IntAct/BioGRID) [PMID 26638075, 28718761]; SYCE3 (IntAct/BioGRID) [PMID 28514442, 33961781]; SYNE3 (BioGRID) [PMID 34079125]; TAF2 (BioGRID) [PMID 28718761]; TANC1 (BioGRID) [PMID 28718761]; TBC1D31 (BioGRID) [PMID 28718761]; TBC1D5 (BioGRID) [PMID 28718761]; TBK1 (BioGRID) [PMID 28718761]; TBKBP1 (BioGRID) [PMID 28718761]; TCHP (IntAct/BioGRID) [PMID 26638075]; TCP10L (IntAct/BioGRID) [PMID 28514442, 33961781]; TEX9 (BioGRID) [PMID 28718761]; TIMM44 (BioGRID) [PMID 28718761]; TJP1 (IntAct/BioGRID) [PMID 26638075]; TMEM165 (BioGRID) [PMID 28718761]; TMOD1 (IntAct/BioGRID) [PMID 26186194, 28514442, 33961781]; TNK1 (IntAct/BioGRID) [PMID 32707033]; TNRC6A (BioGRID) [PMID 28718761]; TNRC6B (IntAct/BioGRID) [PMID 26638075, 28718761, 29395067]; TP53 (IntAct/BioGRID) [PMID 26638075]; TP53BP2 (IntAct/BioGRID) [PMID 26638075, 28718761].
NIN interacts with TRIM33 (BioGRID) [PMID 31753913]; TRIO (BioGRID) [PMID 28718761]; TSFM (BioGRID) [PMID 28718761]; TTC28 (IntAct/BioGRID) [PMID 26638075, 28718761]; TTF2 (IntAct/BioGRID) [PMID 26638075, 28718761]; TTK (IntAct/BioGRID) [PMID 26638075, 28718761]; TTLL5 (BioGRID) [PMID 28718761]; TUBA1C (BioGRID) [PMID 28718761]; TUBB4A (BioGRID) [PMID 28718761]; TUBB4B (BioGRID) [PMID 35271311]; TUBB6 (BioGRID) [PMID 28718761]; TUBGCP2 (BioGRID) [PMID 28718761]; TXLNA (IntAct/BioGRID) [PMID 26638075, 28718761]; TXLNG (BioGRID) [PMID 28718761]; UBE2I (HPRD) [PMID 16154161]; UNC45A (IntAct/BioGRID) [PMID 26638075]; UPF1 (IntAct/BioGRID) [PMID 26638075]; USP54 (BioGRID) [PMID 28718761]; UTP14A (BioGRID) [PMID 34133714]; VCPIP1 (BioGRID) [PMID 28718761]; VIRMA (BioGRID) [PMID 29507755]; VPS33A (BioGRID) [PMID 29778605]; VPS33B (BioGRID) [PMID 29778605]; WDR3 (BioGRID) [PMID 28718761]; WDR83 (IntAct/BioGRID) [PMID 26638075, 28718761].
NIN interacts with WHAMMP3 (BioGRID) [PMID 33961781]; WRAP73 (BioGRID) [PMID 28718761]; XIAP (BioGRID) [PMID 28718761]; XRN1 (BioGRID) [PMID 28718761]; YTHDF2 (BioGRID) [PMID 28718761]; YWHAE (BioGRID) [PMID 30217970, 35271311]; YWHAH (IntAct/BioGRID) [PMID 26638075]; YWHAZ (BioGRID) [PMID 35271311]; ZNF331 (IntAct/BioGRID) [PMID 28514442, 33961781]; ZNF598 (BioGRID) [PMID 28718761].